Organism: Xenopus tropicalis
Source: Alliance of Genome Resources disease annotations
Evidence codes: IEA electronic annotation

Associated genes (1):
- fos (FBJ murine osteosarcoma viral oncogene homolog): marker via orthology, IEA based on Fos (Rno)

Disease: functional diarrhea
Identifier: DOID:11371
Synonyms: functional diarrhoea
Parent terms: is a diarrhea; is a colonic disease
